Set: Aldophosphamide
Species: Homo sapiens
Database: Harmonizome dataset HMDB Metabolites of Enzymes
Description: A nitrogen mustard that has formula C7H15Cl2N2O3P. (Chemical Entities of Biological Interest Ontology, CHEBI_2560)
Link: http://www.hmdb.ca/metabolites/HMDB60433
Set type: metabolite
Association: protein-metabolite associations by manual literature curation
Measurement: association by literature curation

Genes (30):
MGST2, GSTA5, ALDH3B2, ALDH3A1, GSTM3, GSTA4, MGST3, ADH4, ADH7, GSTO2, GSTT1, GSTA1, GSTP1, GSTM5, GSTM1, ADH1B, ADH6, GSTT2B, ALDH1A3, ADH1C, MGST1, GSTO1, GSTA3, GSTA2, ADH5,
GSTM4, GSTK1, ADH1A, ALDH3B1, GSTM2
